microRNA set: GO0003281 ventricular septum development
Species: Homo sapiens
Database: miEAA, miRWalk GO mature

microRNAs (42):
- hsa-miR-335-5p
- hsa-miR-19b-3p
- hsa-miR-185-5p
- hsa-miR-101-3p
- hsa-miR-93-5p
- hsa-miR-92a-3p
- hsa-miR-196a-5p
- hsa-miR-760
- hsa-miR-34a-5p
- hsa-let-7e-5p
- hsa-miR-16-5p
- hsa-miR-192-5p
- hsa-miR-125b-5p
- hsa-miR-222-3p
- hsa-miR-1-3p
- hsa-let-7b-5p
- hsa-miR-130b-3p
- hsa-miR-98-5p
- hsa-miR-744-5p
- hsa-miR-215-5p
- hsa-miR-423-5p
- hsa-miR-524-5p
- hsa-miR-7-5p
- hsa-miR-142-3p
- hsa-miR-320a-3p
- hsa-miR-296-3p
- hsa-miR-155-5p
- hsa-miR-26b-5p
- hsa-miR-122-5p
- hsa-miR-615-3p
- hsa-miR-205-5p
- hsa-miR-200b-3p
- hsa-miR-1303
- hsa-miR-124-3p
- hsa-miR-30a-3p
- hsa-miR-103a-3p
- hsa-miR-186-5p
- hsa-miR-548b-3p
- hsa-miR-199b-5p
- hsa-miR-96-5p
- hsa-miR-23a-3p
- hsa-miR-132-3p
